# SEN1

Organism: Saccharomyces cerevisiae
Source: YeastEnrichr library PPI Hubs BioGRID 2018
Set type: interaction partners of the named gene

Genes (61):
- AHP1 (thioredoxin peroxidase AHP1)
- BDF1 (chromatin-binding protein BDF1)
- BUD14 (protein phosphatase regulator BUD14)
- CBC2 (nuclear cap-binding protein subunit CBC2)
- CCR4 (CCR4-NOT core exoribonuclease subunit CCR4)
- CCW12 (Ccw12p)
- CDC28 (cyclin-dependent serine/threonine-protein kinase CDC28)
- DHH1 (DExD/H-box ATP-dependent RNA helicase DHH1)
- DSN1 (MIND complex subunit DSN1)
- ECM11 (Ecm11p)
- ESC1 (Esc1p)
- GCR2 (Gcr2p)
- GLC7 (type 1 serine/threonine-protein phosphatase catalytic subunit GLC7)
- HSK3 (Hsk3p)
- IMP4 (snoRNA-binding rRNA-processing protein IMP4)
- KSS1 (mitogen-activated serine/threonine-protein kinase KSS1)
- LSM8 (U4/U6-U5 snRNP complex subunit LSM8)
- MMS22 (Mms22p)
- MSK1 (lysine--tRNA ligase MSK1)
- NAB2 (mRNA-binding protein NAB2)
- NAB3 (Nab3p)
- NRD1 (Nrd1 complex RNA-binding subunit)
- NSR1 (Nsr1p)
- NUP49 (FG-nucleoporin NUP49)
- PAB1 (polyadenylate-binding protein)
- PAF1 (Paf1p)
- PMA1 (H(+)-exporting P2-type ATPase PMA1)
- PRS3 (ribose phosphate diphosphokinase subunit PRS3)
- PYC2 (pyruvate carboxylase 2)
- RAD1 (ssDNA endodeoxyribonuclease RAD1)
- RAD2 (ssDNA endodeoxyribonuclease RAD2)
- RNT1 (ribonuclease III)
- RPC82 (DNA-directed RNA polymerase III subunit C82)
- RPL28 (60S ribosomal protein uL15 RPL28)
- RPL30 (60S ribosomal protein eL30 RPL30)
- RPL4B (60S ribosomal protein uL4 RPL4B)
- RPO21 (DNA-directed RNA polymerase II core subunit RPO21)
- RPS12 (40S ribosomal protein eS12 RPS12)
- RPS13 (40S ribosomal protein uS15 RPS13)
- RPS31 (ubiquitin-40S ribosomal protein eS31 RPS31 fusion protein)
- RPS5 (40S ribosomal protein uS7 RPS5)
- SBP1 (Sbp1p)
- SDS22 (type 1 protein phosphatase-activating protein SDS22)
- SLA1 (cytoskeletal protein-binding protein SLA1)
- SLU7 (mRNA splicing protein SLU7)
- SMD3 (mRNA splicing protein SMD3)
- SMY1 (Smy1p)
- SNR3 (ncRNA)
- SPT5 (transcription elongation factor SPT5)
- SRS2 (DNA helicase SRS2)
- STO1 (Sto1p)
- TDH3 (glyceraldehyde-3-phosphate dehydrogenase (phosphorylating) TDH3)
- TEF1 (translation elongation factor EF-1 alpha)
- TMA19 (Tma19p)
- TPI1 (triose-phosphate isomerase TPI1)
- TSA1 (thioredoxin peroxidase TSA1)
- ULP2 (SUMO protease ULP2)
- VAM6 (Vam6p)
- WSS1 (metalloendopeptidase WSS1)
- YPR148C (uncharacterized protein)
- YRA1 (RNA-binding protein YRA1)
